Panel: Movement Disorders Superpanel (part 3 of 3)
Species: Homo sapiens
Database: PanelApp Australia gene panels (green: diagnostic grade; amber: borderline; red: low evidence)
Parent terms: is a Neurology and neurodevelopmental disorders

Genes on the panel, continued:
- PSAP (prosaposin): green, (monoallelic; Parkinson disease 24, autosomal dominant, susceptibility to, MIM# 619491) PMID:32201884
- PSEN1: green, (monoallelic; Frontotemporal dementia, MIM# 600274; Dystonia) PMID:28664294 PMID:12810495; (monoallelic; Alzheimer disease 3 MONDO:0011913) PMID:3548932 PMID:34843019
- PSEN2: red, (monoallelic; Parkinsonism; Alzheimer disease-4 MIM#606889) PMID:22118943 PMID:26422362
- PSMF1: green, (biallelic; Parkinson disease 27, autosomal recessive early-onset, MIM# 621693)
- PTPA: amber, (both monoallelic and biallelic; Intellectual disability, MONDO: 36073231, PTPA-related; Parkinson disease MONDO:0005180, PTPA-related) PMID:36073231 PMID:37448355
- PTPMT1: green, (biallelic; Neurodevelopmental disorder with ataxia and brain abnormalities MONDO:0978300) PMID:39279645
- PTRH2: green, (biallelic; Infantile multi-system neurologic, endocrine, and pancreatic disease, 616263) PMID:25558065 PMID:25574476
- PTRHD1: green, (biallelic; Neurodevelopmental disorder with early-onset parkinsonism and behavioral abnormalities, MIM# 620747) PMID:27753167 PMID:27134041
- PTS (6-pyruvoyltetrahydropterin synthase): green, (biallelic); (biallelic; Hyperphenylalaninemia, BH4-deficient, A, 261640; 6-Pyruvoyltetrahydropterin Synthase Deficiency)
- PUM1: green, (monoallelic; Spinocerebellar ataxia 47, 617931)
- PYCR2: green, (biallelic; hypomyelinating leukodystrophy 10, MONDO:0014632) PMID:27860360 PMID:27130255
- QDPR: green, (biallelic; Hyperphenylalaninemia, BH4-deficient, C, MIM#261630; Dehydropteridin reductase deficiency, Infantile-onset dystonia); (biallelic; Hyperphenylalaninemia, BH4-deficient, C, 261630; Dihydropteridine reductase deficiency)
- RAB32: green, (monoallelic; {Parkinson disease 26, autosomal dominant, susceptibility to}, MIM# 620923) PMID:38858457 PMID:38614108
- RAB39B: green, (x-linked; Early-onset parkinsonism-intellectual disability syndrome MONDO:0010709) PMID:25434005 PMID:26399558
- RAB3A: green, (monoallelic; Spinocerebellar ataxia 52, MIM# 621535) PMID:40166812
- RARS2: green, (biallelic; Pontocerebellar hypoplasia, type 6, 611523; early onset cerebellar ataxia) PMID:31429931 PMID:17847012
- RELN: red, (monoallelic; Myoclonus-dystonia syndrome MONDO:0000903) PMID:32334381 PMID:25648840
- RFC1 (replication factor C subunit 1): green, (biallelic; Cerebellar ataxia, neuropathy, and vestibular areflexia syndrome MIM#614575) PMID:30926972 PMID:33103729
- RFC4: green, (biallelic; Morimoto-Ryu-Malicdan neuromuscular syndrome, MONDO:0975848) PMID:39106866
- RFXANK: amber, (biallelic; Progressive Ataxia and Neurologic Regression; MHC class II deficiency, complementation group B MIM#209920) PMID:23314770
- RHOBTB2: green, (monoallelic; Epileptic encephalopathy, early infantile, 64, MIM#	618004; Paroxysmal movement disorder); (monoallelic; developmental and epileptic encephalopathy, 64, MONDO:0033373) PMID:37982109 PMID:33504645; (monoallelic; Epileptic encephalopathy, early infantile, 64, MIM#	618004; Dystonia, hypertonia, movement disorder)
- RIC3: red, (monoallelic; Parkinson disease) PMID:27055476 PMID:28153381
- RNASEH1: green, (biallelic; adult-onset chronic progressive external ophthalmoplegia with mitochondrial myopathy, MONDO:0018002) PMID:35711919 PMID:28508084
- RNASEH2A: red, (biallelic; Aicardi-Goutieres syndrome 4 MIM#610333) PMID:20131292
- RNASEH2B: green, (biallelic; Aicardi-Goutieres syndrome 2 MIM#610181) PMID:20131292 PMID:26860721
- RNASEH2C: green, (biallelic; Aicardi-Goutieres syndrome 3 MIM#610329) PMID:20131292 PMID:23322642
- RNF170: green, (monoallelic; Ataxia, sensory, 1, autosomal dominant, MIM# 608984) PMID:32943585 PMID:21115467
- RNF216: green, (biallelic; Cerebellar ataxia and hypogonadotropic hypogonadism MIM#212840)
- RNF220 (ring finger protein 220): green, (biallelic; Leukodystrophy, hypomyelinating, 23, with ataxia, deafness, liver dysfunction, and dilated cardiomyopathy, MIM# 619688; Leukodystrophy) PMID:33964137 PMID:10881263
- RNU4ATAC (RNA, U4atac small nuclear): green, (biallelic; RNU4ATAC spectrum disorder, MONDO:0100558) PMID:40935604 PMID:36802443
- RNU7-1: green, (biallelic; Aicardi-Goutieres syndrome 9, MIM# 619487) PMID:33230297
- RORA: green, (monoallelic; Intellectual developmental disorder with or without epilepsy or cerebellar ataxia, 618060) PMID:29656859
- RPGRIP1L: green, (biallelic; Joubert syndrome 7, MIM#	611560)
- RTN4IP1: green, (biallelic; optic atrophy 10 with or without ataxia, intellectual disability, and seizures, MONDO:0020737) PMID:42098149 PMID:36231115
- RUBCN: green, (biallelic; Spinocerebellar ataxia, autosomal recessive 15, MIM#615705) PMID:20826435 PMID:23728897
- SACS: green, (biallelic; Spastic ataxia, Charlevoix-Saguenay type MIM#270550)
- SAMD9L: green, (monoallelic; Spinocerebellar ataxia 49, MIM# 619806; Ataxia-pancytopaenia syndrome, MIM# 159550) PMID:35310830 PMID:33884299
- SAMHD1: amber, (biallelic; Aicardi-Goutieres syndrome 5 MIM#612952) PMID:20131292
- SAR1B: red, (biallelic; Chylomicron retention disease, 246700)
- SCARB2: green, (biallelic; action myoclonus-renal failure syndrome, MONDO:0009699) PMID:35346091 PMID:33772352
- SCN1A: green, (monoallelic; Epileptic encephalopathy, early infantile, 6 (Dravet syndrome), MIM# 607208) PMID:27264139 PMID:27817982; (monoallelic; Dravet syndrome 607208; Epilepsy, generalized, with febrile seizures plus, type 2 604403); (monoallelic; Dravet syndrome, MIM# 607208; Epilepsy, Paekinsonism) PMID:24850485; (unknown)
- SCN2A: green, (monoallelic; Early infantile epileptic encephalopathy 11, MIM# 613721); (unknown)
- SCN4A: green, (unknown)
- SCN8A: green, (monoallelic; Epileptic encephalopathy 13, 614558; Cognitive impairment with or without cerebellar ataxia, 614306) PMID:31904124 PMID:31887642; (monoallelic; Myoclonus, familial, 2, MIM# 618364; epilepsy) PMID:29726066 PMID:27098556; (monoallelic; Complex neurodevelopmental disorder MONDO:0100038) PMID:26677014 PMID:29356177
- SCYL1: green, (biallelic; Spinocerebellar ataxia, autosomal recessive 21, 616719; Early-onset ataxia (<1 year) with recurrent episodes of liver failure, sensory-motor axonal neuropathy, ) PMID:29419818 PMID:17571074
- SDHA: amber, (monoallelic; Neurodegeneration with ataxia and late-onset optic atrophy, MIM# 619259) PMID:10976639 PMID:27683074
- SEPSECS: green, (biallelic; Pontocerebellar hypoplasia type 2D, 613811; cerebellar ataxia and cognitive impairment) PMID:41825724 PMID:40017499
- SERAC1: green, (biallelic; 3-methylglutaconic aciduria with deafness, encephalopathy, and Leigh-like syndrome, MIM# 614739; Parkinsonism) PMID:16527507; (biallelic; 3-MEthylGlutaconic aciduria, Dystonia-Deafness, Hepatopathy, Encephalopathy, Leigh-like syndrome; 3-methylglutaconic aciduria with deafness, encephalopathy, and)
- SETX: green, (biallelic; Spinocerebellar ataxia, autosomal recessive, with axonal neuropathy 2 MIM#606002); (biallelic; Spinocerebellar ataxia, autosomal recessive, with axonal neuropathy 2, MIM#	606002) PMID:19696032
- SGCE: green, (monoallelic; Dystonia-11, myoclonic, MIM# 159900; MONDO:0008044) PMID:11528394 PMID:12821748
- SHQ1: green, (biallelic; Dystonia 35, childhood-onset , MIM# 619921; Neurodevelopmental disorder with dystonia and seizures, MIM# 619922) PMID:34542157 PMID:29178645 | amber, (biallelic; Neurodevelopmental disorder with dystonia and seizures, MIM# 619922) PMID:36847845
- SIDT2: amber, (biallelic; Lysosomal storage disease, MONDO:0002561, SIDT2-related)
- SIL1: green, (biallelic; Marinesco-Sjogren syndrome, 248800)
- SKOR2 (SKI family transcriptional corepressor 2): green, (biallelic; Valence-Farazi cerebellar ataxia syndrome, MIM# 621386) PMID:40890458 PMID:29997391
- SLC13A3: green, (biallelic; Leukoencephalopathy, acute reversible, with increased urinary alpha-ketoglutarate (MIM# 618384))
- SLC13A5: green, (biallelic; developmental and epileptic encephalopathy, 25, MONDO:0014392) PMID:39147996 PMID:37025451
- SLC16A2: green, (x-linked; Allan-Herndon-Dudley syndrome, MONDO:0010354) PMID:41144879 PMID:40088079; (x-linked; Allan-Herndon-Dudley syndrome, MIM# 300523) PMID:15980113 PMID:31410843; (x-linked; Allan-Herndon-Dudley syndrome, MIM# 300523; paroxysmal dyskinesia (passive movement trigger)) PMID:15980113 PMID:31410843
- SLC17A5: green, (biallelic; Salla disease; Sialic acid storage disease, severe infantile type, MIM# 269920) PMID:26171070
- SLC18A2: green, (biallelic; Parkinsonism-dystonia, infantile, 2 , MIM# 618049; Brain dopamine-serotonin transport disease, Childhood-onset parkinsonism) PMID:33983693 PMID:23363473; (biallelic; Parkinsonism-dystonia, infantile, 2, MIM#	618049) PMID:23363473 PMID:31240161
- SLC19A3: green, (biallelic; Thiamine metabolism dysfunction syndrome 2 (biotin- or thiamine-responsive encephalopathy type 2), MIM# 607483; Childhood onset Dystonia and Parkinsonism); (biallelic; Thiamine metabolism dysfunction syndrome 2 (biotin- or thiamine-responsive encephalopathy type 2) 607483; Dystonia)
- SLC1A3: green, (monoallelic; Episodic ataxia, type 6 MIM#612656) PMID:16116111 PMID:23107647; (monoallelic; Episodic ataxia, type 6, MIM# 612656) PMID:19139306 PMID:16116111; (monoallelic; Episodic ataxia, type 6; Episodic ataxia type 6, 612656)
- SLC20A2: green, (monoallelic; Basal ganglia calcification, idiopathic, 1, MIM# 213600) PMID:22327515 PMID:23334463; (monoallelic; Basal ganglia calcification, idiopathic, 1 213600; Dystonia) PMID:22327515 PMID:23334463 | red, (monoallelic; Basal ganglia calcification, idiopathic, 1, MIM# 213600; Paroxysmal kinesigenic dyskinesia) PMID:22327515 PMID:23334463
- SLC25A46: green, (biallelic; Hereditary motor and sensory neuropathy type VIB, MIM#616505; Pontocerebellar hypoplasia, type 1E, MIM# 619303) PMID:30178502 PMID:26168012
- SLC27A3: red, (biallelic; Inherited neurodegenerative disorder, MONDO:0024237, SLC27A3-related)
- SLC2A1: green, (monoallelic; GLUT1 deficiency syndrome MONDO:0000188) PMID:18451999 PMID:34279792; (both monoallelic and biallelic; dystonia 9; GLUT1 deficiency syndrome 2, 612126); (monoallelic; GLUT1-deficiency syndrome, MONDO:0000188; Dystonia 9 601042) PMID:32913944; (monoallelic; Dystonia 9, MIM# 601042; MONDO:0010983)
- SLC30A10: green, (biallelic; cirrhosis - dystonia - polycythemia - hypermanganesemia syndrome MONDO:0013208) PMID:22341971 PMID:22341972; (biallelic; Dystonia/Parkinsonism, Hypermanganesemia, Polycythemia, and Chronic Liver Disease; Hypermanganesemia with dystonia, polycythemia, and cirrhosis, 613280)
- SLC30A9: green, (biallelic; Birk-Landau-Perez syndrome	(MIM#617595)) PMID:37041080
- SLC39A14: green, (biallelic; Hypermanganesemia with dystonia 2 (MIM# 617013)) PMID:27231142 PMID:32626807; (biallelic; Hypermanganesemia with dystonia 2 617013)
- SLC44A1: green, (biallelic; Childhood-onset neurodegeneration; progressive ataxia tremor cognitive decline dysphagia optic atrophy dysarthria) PMID:31855247
- SLC4A4 (solute carrier family 4 member 4): green, (monoallelic; Progressive macrocephaly-brain edema disorder, MIM# 621716) PMID:41841191
- SLC52A2: green, (biallelic; Bwon-Vialetto-Van Laere syndrome 2, 614707)
- SLC52A3: green, (biallelic; Brown-Vialetto-van Laere syndrome 1, MONDO:0024537) PMID:29193829 PMID:29053833
- SLC6A3: green, (biallelic; Parkinsonism-dystonia, infantile, 1, MIM# 613135) PMID:21112253; (biallelic; Dopamine transporter deficiency; Parkinsonism-dystonia, infantile, 613135)
- SLC6A5: green, (both monoallelic and biallelic; Hyperekplexia 3, MIM# 614618) PMID:31604777 PMID:30847549
- SLC9A1 (solute carrier family 9 member A1): green, (biallelic; Lichtenstein-Knorr Syndrome, MIM#	616291) PMID:25205112 PMID:30018422
- SLC9A6: green, (x-linked; Neurodegenerative disorder, X-linked, female-restricted, with parkinsonism and cognitive impairement, MIM# 301142) PMID:35198730 PMID:39810750; (x-linked; Mental retardation, X-linked syndromic, Christianson type, 300243)
- SNAP25: green, (monoallelic; ?Myasthenic syndrome, congenital, 18, 616330; cerebellar ataxia and seizures) PMID:29491473 PMID:25381298
- SNCA (synuclein alpha): green, (monoallelic; Dementia, Lewy body (MIM#127750); Parkinson disease 1 (MIM#168601)) PMID:32849182 PMID:26858591
- SNORD118: green, (biallelic; Leukoencephalopathy, brain calcifications, and cysts MIM#614561) PMID:27571260
- SNX14: green, (biallelic; Autosomal recessive spinocerebellar ataxia 20, 616354; Autosomal recessive spinocerebellar ataxia (#616354))
- SOX6: green, (monoallelic; Tolchin-Le Caignec syndrome, MIM#	618971; Developmental delay) PMID:24453155 PMID:25127144
- SPG11: green, (biallelic; hereditary spastic paraplegia 11, MONDO:0011445) PMID:40782215 PMID:40730687; (biallelic; hereditary spastic paraplegia 11 MONDO:0011445) PMID:35036589 PMID:23121729
- SPG7 (SPG7 matrix AAA peptidase subunit, paraplegin): green, (biallelic; Spastic paraplegia 7 (#607259) complex forms of the disease. Actually associated with a range of phenotypes including adult-onset ataxia; Autosomal recessive sp); (biallelic; Spastic paraplegia 7, autosomal recessive, MIM#	607259; Ataxia)
- SPR: green, (both monoallelic and biallelic; Dystonia, dopa-responsive, due to sepiapterin reductase deficiency, MIM# 612716; MONDO:0012994) PMID:11443547 PMID:18502672; (biallelic; Dystonia, dopa-responsive, due to sepiapterin reductase deficiency 612716) PMID:22522443 PMID:16650784; (biallelic; Dopa-responsive dystonia due to sepiapterin reductase deficiency MONDO:0012994) PMID:22522443 PMID:11920285; (both monoallelic and biallelic; Dopa-responsive dystonia due to sepiaterin reductase deficiency, 612716; Dystonia, dopa-responsive, due to sepiapterin reductase deficiency 612716) | amber, (biallelic; Dopa-responsive dystonia due to sepiapterin reductase deficiency MONDO:0012994) PMID:32591469
- SPTAN1: green, (monoallelic; Spastic paraplegia 91, autosomal dominant, with or without cerebellar ataxia MONDO:0957813) PMID:36331550
- SPTBN2: green, (both monoallelic and biallelic; Spinocerebellar ataxia, autosomal recessive 14, MIM#	615386; Spinocerebellar ataxia 5, MIM#	600224) PMID:23236289 PMID:23838597
- SQSTM1: green, (biallelic; Neurodegeneration with ataxia, dystonia, and gaze palsy, childhood-onset, MIM# 617145); (biallelic; Neurodegeneration with ataxia, dystonia, and gaze palsy, childhood-onset, MIM# 617145) PMID:27545679
- SRD5A3: green, (biallelic; Kahrizi syndrome, 612713; Congenital disorder of glycosylation, type Iq, 612379)
- SRPK3: amber, (x-linked; intellectual developmental disorder, X-linked 114, MONDO:0975828) PMID:39073169
- SRRM4: green, (monoallelic; Neurodevelopmental disorder, MONDO:0700092, SRRM4-related) PMID:41958152
- STUB1: green, (biallelic; Spinocerebellar ataxia, autosomal recessive 16, MIM#	615768) PMID:25258038 PMID:24742043; (monoallelic; Spinocerebellar Ataxia 48, OMIM 618093; Parkinsonism) PMID:30381368 PMID:32285148
- STXBP1: green, (monoallelic; Neurodevelopmental disorder, MONDO:0700092; developmental and epileptic encephalopathy, 4, MONDO:0012812) PMID:32105008 PMID:29997391; (monoallelic; Developmental and epileptic encephalopathy 4, MIM# 612164; Juvenile onset Parkinsonism) PMID:25418441 PMID:32643187
- SUCLA2: green, (biallelic; Mitochondrial DNA depletion syndrome 5 (encephalomyopathic with or without methylmalonic aciduria); Dystonia)
- SUFU: green, (monoallelic; Joubert syndrome 32, MIM#617757; Neurodevelopmental disorder, MONDO:0700092, SUFU-related) PMID:33024317
- SUOX: green, (biallelic; Sulfite oxidase deficiency MIM#272300) PMID:9600976 PMID:28933809
- SURF1: green, (biallelic; Leigh syndrome, due to COX IV deficiency, MIM#	256000) PMID:19780766; (biallelic; Leigh syndrome, MONDO:0009723) PMID:39066889 PMID:33042241
- SVBP: green, (biallelic; Neurodevelopmental disorder with ataxia, hypotonia, and microcephaly, 618569) PMID:31363758 PMID:30607023
- SYNE1: green, (biallelic; Spinocerebellar ataxia, autosomal recessive 8, MIM#	610743) PMID:23325900 PMID:27086870
- SYNGAP1: green, (monoallelic; Autosomal dominant mental retardation 5, 612621) PMID:26989088 PMID:38470175
- SYNJ1: green, (biallelic; Parkinson disease 20, early-onset, MIM# 615530) PMID:23804563 PMID:23804577; (biallelic; juvenile Parkinsonism; Parkinson disease 20, early-onset)
- SYT1: green, (monoallelic; Baker-Gordon syndrome MIM#618218) PMID:30107533
- SYT14: red, (biallelic; ?Spinocerebellarataxia,autosomalrecessive11,614229) PMID:21835308
- TANGO2: green, (biallelic; metabolic encephalomyopathic crises, recurrent, with rhabdomyolysis, cardiac arrhythmias, and neurodegeneration, MONDO:0014812) PMID:41004872 PMID:36473599
- TARDBP: green, (monoallelic; frontotemporal dementia with motor neuron disease MONDO:0017161) PMID:36247987
- TARS2: green, (biallelic; combined oxidative phosphorylation defect type 21, MONDO:0014398) PMID:37454282
- TBC1D23: green, (biallelic; Pontocerebellar hypoplasia type 11, 617695) PMID:28823707 PMID:28823706
- TBC1D24: green, (biallelic; Developmental and epileptic encephalopathy 16, MIM# 615338; Intellectual disability) PMID:21087195; (biallelic; Epilepsy, rolandic, with proxysmal exercise-induce dystonia and writer's cramp, MIM# 608105; Episodic dystonia (Exercise induced or without clear trigger)); (biallelic; developmental and epileptic encephalopathy, 16, MONDO:0014133) PMID:41215607 PMID:31226716
- TBCE: green, (biallelic; Encephalopathy, progressive, with amyotrophy and optic atrophy, OMIM #617207)
- TCTN1: green, (biallelic; Joubert syndrome 13, MIM#	614173) PMID:31302911 PMID:28631893
- TCTN2: green, (biallelic; Joubert syndrome 24, MIM#	616654) PMID:25118024 PMID:21565611
- TCTN3 (tectonic family member 3): green, (biallelic; Joubert syndrome 18, MIM# 614815; Orofaciodigital syndrome IV, MIM# 258860) PMID:22883145 PMID:25118024
- TDP1: amber, (biallelic; Spinocerebellar ataxia, autosomal recessive, with axonal neuropathy 1 , MIM# 607250) PMID:31182267 PMID:12244316
- TDP2: green, (biallelic; Spinocerebellar ataxia, autosomal recessive 23) PMID:31410782 PMID:30109272
- TECPR2: green, (biallelic; hereditary spastic paraplegia 49, MONDO:0014016) PMID:35130874 PMID:34994087
- TELO2: green, (biallelic; TELO2-related intellectual disability-neurodevelopmental disorder, MONDO:0014848) PMID:36797513
- TENM4: amber, (monoallelic; tremor, hereditary essential, 5 MONDO:0014756) PMID:41449293 PMID:36689009
- TGM6: red, (monoallelic; Spinocerebellar ataxia 35, 613908; Spinocerebellar ataxia 35) PMID:25253745 PMID:21106500
- TH: green, (biallelic; Tyrosine hydroxylase deficiency MONDO:0100064) PMID:20301334 PMID:20301610; (biallelic; Segawa syndrome, recessive, MIM# 605407; MONDO:0011551)
- THAP1 (THAP domain containing 1): green, (both monoallelic and biallelic (but biallelic mutations cause a more severe disease form); Dystonia 6, torsion, 602629; Dystonia) PMID:21793105 PMID:22377579
- THG1L: amber, (biallelic; Spinocerebellar ataxia, autosomal recessive 28, MIM# 618800) PMID:27307223 PMID:30214071
- TIMM8A (translocase of inner mitochondrial membrane 8A): green, (x-linked; Deafness-Dystonia-Optic Neuronopathy Syndrome; Mohr-Tranebjaerg syndrome, MIM# 304700) PMID:11803487 PMID:11405816; (x-linked; deafness dystonia syndrome, MONDO:0010578) PMID:37325222 PMID:32820032
- TINF2 (TERF1 interacting nuclear factor 2): green, (monoallelic; Autosomal dominant dyskeratosis congenita 3, 613990; Revesz syndrome, 268130) PMID:18252230 PMID:21477109
- TMEM106B: green, (monoallelic; Hypomyelinating leukodystrophy 16, 617964) PMID:29186371 PMID:29444210
- TMEM138: amber, (biallelic; Joubert syndrome 16, MIM#	614465)
- TMEM151A: green, (monoallelic; Paroxysmal Kinesigenic Dyskinesia; episodic kinesigenic dyskinesia MONDO:0044202) PMID:34820915 PMID:34518509
- TMEM216: green, (biallelic; Joubert syndrome 2, MIM#	608091) PMID:20036350 PMID:20512146
- TMEM218: green, (biallelic; Joubert syndrome 39, MONDO:0030454) PMID:35137054 PMID:33791682
- TMEM230: red, (monoallelic; Parkinson disease 21, MIM#616361) PMID:30804554 PMID:27270108
- TMEM231: amber, (biallelic; Joubert syndrome 20, MIM# 614970; Meckel syndrome 11 615397)
- TMEM237: green, (biallelic; Joubert syndrome 14, MIM#	614424)
- TMEM240: green, (monoallelic; Spinocerebellar ataxia 21, MIM#	607454) PMID:25070513
- TMEM67: green, (biallelic; Joubert syndrome 6, MIM#	610688)
- TNPO2 (transportin 2): green, (monoallelic; Intellectual developmental disorder with hypotonia, impaired speech, and dysmorphic facies, MIM#	619556) PMID:34314705
- TOGARAM1: green, (biallelic; Joubert syndrome 37, MONDO:0030933) PMID:32453716
- TOMM70: amber, (monoallelic; leukodystrophy, MONDO:0019046) PMID:32356556
- TOR1A: green, (monoallelic; Autosomal dominant or sporadic dystonia (DYT1); Early-Onset Primary Dystonia) PMID:9288096 PMID:19955557
- TOR1AIP1: red, (biallelic; Dystonia, cerebellar atrophy, and cardiomyopathy) PMID:25425325
- TPK1: green, (biallelic; childhood encephalopathy due to thiamine pyrophosphokinase deficiency, MONDO:0013761) PMID:40186230 PMID:39140381; (biallelic; Thiamine metabolism dysfunction syndrome 5 (episodic encephalopathy type); Dystonia)
- TPP1: green, (biallelic; Autosomal recessive spinocerebellar ataxia 7, 609270; Neuronal ceroid lipofuscinosis, 204500); (biallelic; Ceroid lipofuscinosis, neuronal, 2, MIM# 204500; Parkinsonism)
- TPR: red, (biallelic; Intellectual developmental disorder, autosomal recessive 79, MIM# 620393) PMID:34494102
- TREX1: green, (both monoallelic and biallelic; Aicardi-Goutieres syndrome 1, dominant and recessive MIM#225750) PMID:20131292
- TRIM32: red, (biallelic; Muscular dystrophy, limb-girdle, autosomal recessive 8, 254110; ?Bardet-Biedl syndrome 11, 615988)
- TRPC3: amber, (monoallelic) PMID:25477146 PMID:26112884
- TRPM3: green, (monoallelic; Neurodevelopmental disorder, MONDO:0700092) PMID:36648066; (monoallelic; Neurodevelopmental disorder with hypotonia, dysmorphic facies, and skeletal anomalies, with or without seizures, MIM# 620224) PMID:31278393 PMID:35146895
- TSEN2 (tRNA splicing endonuclease subunit 2): red, (biallelic; Pontocerebellar hypoplasia type 2B, 612389)
- TSEN34: red, (biallelic; ?Pontocerebellar hypoplasia type 2C, 612390)
- TSEN54: red, (monoallelic; adult-onset cerebellar ataxia) PMID:24938831
- TSFM: green, (biallelic; Combined oxidative phosphorylation deficiency 3)
- TSPOAP1: green, (biallelic; Dystonia 22, MIM# 620453) PMID:33539324
- TTBK2 (tau tubulin kinase 2): green, (monoallelic; Spinocerebellar ataxia 11, 604432; Spinocerebellar ataxia 11)
- TTC19: green, (biallelic; Mitochondrial complex III deficiency nuclear type II, 615157; Mitochondrial complex III deficiency, nuclear type 2, 615157)
- TTC8: red, (biallelic; Bardet-Biedl syndrome 8, 615985)
- TTI1: green, (biallelic; Neurodevelopmental disorder with microcephaly and movement abnormalities, MIM# 620445) PMID:26539891 PMID:30315573
- TTPA: green, (biallelic; Ataxia with isolated vitamin E deficiency, MIM#	277460)
- TUBA1A: red, (monoallelic; Lissencephaly 3, 611603) PMID:21403111
- TUBA4A: green, (monoallelic; Spastic ataxia 11, autosomal dominant, MIM# 621226) PMID:38884572 PMID:37418012
- TUBB2A: amber, (monoallelic; ?progressive spastic ataxia syndrome resembling sacsinopathy; Complex cortical dysplasia with other brain malformations 5, 615763) PMID:42050746 PMID:41152456
- TUBB4A: green, (monoallelic; Leukodystrophy, hypomyelinating, 6, 612438; Dystonia 4, 128101, Hypomyelinating leukodystrophy 6, 612438); (monoallelic; hereditary whispering dysphonia; Dystonia 4, torsion, autosomal dominant, 128101) PMID:23424103 PMID:23595291 | red, (monoallelic)
- TWNK: green, (both monoallelic and biallelic; Mitochondrial DNA depletion syndrome 7, 271245; Ataxia Neuropathy Spectrum Disorders, Dominant); (monoallelic; Progressive external ophthalmoplegia with mitochondrial DNA deletions, autosomal dominant 3 MIM#609286) PMID:24076137 PMID:22949510
- UBA5: amber, (biallelic; ?Autosomal recessive spinocerebellar ataxia 24, 617133; Early infantile epileptic encephalopathy 44, 617132) PMID:26872069 PMID:29902590
- UBR4: amber, (monoallelic; ?Episodic ataxia; Episodic ataxia type 8, 616055) PMID:29062094 PMID:23982692 | red, (monoallelic; early onset episodic ataxia; nystagmus) PMID:23982692 PMID:29062094
- UBTF: green, (monoallelic; Neurodegeneration, childhood-onset, with brain atrophy, MIM# 617672; MONDO:0044701) PMID:28777933 PMID:29300972; (monoallelic; Neurodegeneration, childhood-onset, with brain atrophy, MIM# 617672; MONDO:0044701) PMID:29300972; (monoallelic; Neurodegeneration, childhood-onset, with brain atrophy, MIM# 617672; Parkinsonism) PMID:29300972
- UCHL1: green, (both monoallelic and biallelic; Spastic paraplegia 79, autosomal recessive, MIM#615491; Neurodegenerative disease, MONDO:0005559, UCHL1-related) PMID:28007905 PMID:23359680
- UNC13A: green, (monoallelic; Neurodevelopmental disorder with speech delay, movement abnormalities, and seizures, MIM# 621456) PMID:27648472 PMID:28192369
- UNC80: red, (biallelic; Hypotonia, infantile, with psychomotor retardation and characteristic facies 2, MIM# 616801; MONDO:0014777) PMID:26545877
- UQCRC1: green, (monoallelic; Parkinsonism with polyneuropathy, MONDO:0036193) PMID:33141179 PMID:33248804
- VAC14: green, (biallelic; Striatonigral degeneration, childhood-onset 617054); (biallelic; Striatonigral degeneration, childhood-onset, MIM# 617054; Dystonia) PMID:28502045
- VAMP1: amber, (monoallelic; Autosomal dominant spastic ataxia 1, 108600; Spastic ataxia 1, autosomal dominant, 108600) PMID:22958904; (monoallelic; Spastic ataxia 1, autosomal dominant, MIM#	108600) PMID:22958904
- VAMP2: green, (monoallelic; Neurodevelopmental disorder with hypotonia and autistic features with or without hyperkinetic movements 618760; Dystonia) PMID:30929742
- VCP: green, (monoallelic; Inclusion body myopathy with Paget disease of bone and frontotemporal dementia MONDO:0000507) PMID:38283104 PMID:38145206
- VLDLR: green, (biallelic; Cerebellar ataxia, mental retardation and dysequilibirum syndrome 1, 224050; Cerebellar hypoplasia and mental retardation with or without quadrupedal locomotion)
- VPS11: red, (biallelic; Dystonia 32, MIM# 619637; Dystonia, adult-onset) PMID:33452836
- VPS13A (vacuolar protein sorting 13 homolog A): green, (biallelic; chorea-acanthocytosis MONDO:0008695) PMID:20301561 PMID:37636221; (biallelic; complex parkinsonism; Choreoacanthocytosis 200150)
- VPS13C: green, (biallelic; Parkinson disease 23, autosomal recessive, early onset MIM#616840) PMID:26942284 PMID:30452786
- VPS13D: green, (biallelic; Spinocerebellar ataxia, autosomal recessive 4, MIM#	607317) PMID:29604224 PMID:29518281
- VPS16: green, (monoallelic; Dystonia 30, MIM#619291) PMID:32808683
- VPS35: green, (monoallelic; Parkinson disease 17, MIM# 614203) PMID:21763482 PMID:21763483
- VPS37A: red, (biallelic; Spastic paraplegia 53, autosomal recessive MIM#614898) PMID:22717650
- VPS41: green, (biallelic; Spinocerebellar ataxia-29 (SCAR29), MIM#619389; Progressive neurodevelopmental disorder with ataxia, hypotonia, dystonia, intellectual disability and speech del) PMID:32808683 PMID:33764426
- VPS4A (vacuolar protein sorting 4 homolog A): green, (monoallelic; CIMDAG syndrome MIM# 619273) PMID:33186543 PMID:33186545
- VRK1: amber, (biallelic; Pontocerebellar hypoplasia type 1A, 607596) PMID:19646678 PMID:21937992
- VWA3B: green, (biallelic; Spinocerebellar ataxia, autosomal recessive 22 MIM#616948) PMID:26157035
- WARS2: green, (biallelic; Parkinsonism-dystonia 3, childhood-onset, MIM# 619738) PMID:34890876; (biallelic; Parkinsonism-dystonia 3, childhood-onset, MIM# 619738; Neurodevelopmental disorder, mitochondrial, with abnormal movements and lactic acidosis, with or without ) PMID:29120065 PMID:31970218
- WASL: red, (biallelic; Parkinson's disease, MONDO:0005180, WASL-related)
- WDPCP: red, (biallelic; ?Bardet-Biedl syndrome 15, 615992; ?Congenital heart defects, hamartomas of tongue, and polysyndactyly, 217085)
- WDR26: amber, (monoallelic; Skraban-Deardorff syndrome, MONDO:0054636) PMID:33506510
- WDR45: green, (x-linked; Neurodegeneration with brain iron accumulation 5 300894; beta-propeller protein-associated neurodegeneration); (x-linked; X-linked complex neurodevelopmental disorder MONDO:0100148) PMID:28211668
- WDR73: green, (biallelic; Galloway Mowat syndrome, when patients are ambulant ataxia is a recognisednfeature; Galloway-Mowat Syndrome 1, 251300); (biallelic; Galloway-Mowat syndrome 1, 251300)
- WDR81: green, (biallelic; Congenital hydrocephalus 3 with brain anomalies, 617967; Cerebellar ataxia, mental retardation, and dysequilibrium syndrome 2, 610185) PMID:21885617 PMID:28556411
- WFS1: green, (biallelic; Wolfram syndrome 1, 222300) PMID:25211237
- WIPI2: amber, (biallelic; Neurodevelopmental disorder, MONDO:0700092) PMID:34557665
- WWOX: green, (biallelic; Autosomal recessive spinocerebellar ataxia 12, 6143232; Early infantile epileptic encephalopathy 28, 616211)
- XK: green, (x-linked; McLeod syndrome with or without chronic granulomatous disease MIM#300842) PMID:11761473
- XPA: green, (biallelic; xeroderma pigmentosum group A, MONDO:0010210) PMID:38040034 PMID:36893274
- XPR1: green, (monoallelic; Basal ganglia calcification, idiopathic, 6, MIM# 616413) PMID:25938945 | amber, (biallelic; Basal ganglia calcification, idiopathic, 6, MIM# 616413; brain calcification) PMID:33433330
- XRCC1: green, (biallelic; Spinocerebellar ataxia, autosomal recessive 26 MIM#617633) PMID:28002403 PMID:29472272
- YARS1: green, (biallelic; neurologic, endocrine, and pancreatic disease, multisystem, infantile-onset 2, MONDO:0030375) PMID:34536092
- YIF1B: green, (biallelic; Kaya-Barakat-Masson syndrome, MIM# 619125; Central hypotonia) PMID:32006098 PMID:26077767
- YY1: green, (monoallelic; Gabriele-de Vries syndrome 617557)
- ZBTB11: green, (biallelic; intellectual developmental disorder, autosomal recessive 69, MONDO:0032715) PMID:38899514
- ZFYVE26: green, (biallelic; Spastic paraplegia 15, autosomal recessive, MIM#	270700; Spastic paraplegia and retinal degeneration) PMID:21462267; (biallelic; Autosomal recessive spastic paraplegia 15, 270700) PMID:41357347 PMID:39304850
- ZNF423: red, (biallelic; Nephronophthisis 14)
- ZNF526: green, (biallelic; Dentici-Novelli neurodevelopmental syndrome, MIM# 619877) PMID:21937992 PMID:25558065
- ZNF592: red, (biallelic; Spinocerebellar ataxia, autosomal recessive 5; Galloway-Mowat Syndrome 1, 251300) PMID:20531441 PMID:26123727
